GO term: ovulation cycle process
Species: Xenopus tropicalis
Database: Gene Ontology annotations
Description: A process involved in the sexual cycle seen in females, often with physiologic changes in the endometrium that recur at regular intervals during the reproductive years.
Identifier: GO:0022602
Parent terms: is a reproductive process; is a rhythmic process; part of ovulation cycle
Child terms with annotated genes: follicle-stimulating hormone signaling pathway (2)
Aspect: biological process
Evidence codes: IBA biological aspect of ancestor

Genes annotated directly (1):
- lhcgr (luteinizing hormone/choriogonadotropin receptor): involved in, IBA

Further genes annotated to more specific terms (2):
- fshb (follicle stimulating hormone subunit beta)
- fshr (follicle stimulating hormone receptor)
